Organism: Mus musculus
Source: miEAA, GO Annotations indirect mature

microRNAs (1):
- mmu-miR-129-5p

microRNA set: basophil activation involved in immune response (GO:0002276)
